IMG1
Saccharomyces cerevisiae, YeastEnrichr library GO Biological Process 2018

Set type: genes annotated to a Gene Ontology biological process

Genes (68):
RSM28, RPL6B, RPL24A, RPS7A, MNP1, RPS19B, AFG3, SKI7, RPL42B, RPS5, RPL36B, SNU13, MSK1, RPL37A, RPL12B, RBG1, RPL36A, CIC1, RBG2, RSM10, RPL24B, RPS9A, RPS18B, RPS29A, RPL9B,
RPL12A, RPP2A, TMA46, RPS29B, RPL43A, RSM7, RPS18A, MRP49, RPS3, RPS31, RPL42A, MRP35, ETT1, RPL13B, RPL31B, KGD4, RPL9A, RPL43B, RPL35A, RPS19A, TYS1, RPL23A, YML6, SUP35, RPL37B,
RPL13A, TPA1, RSM27, RPP2B, RPL35B, RPS17B, RPL23B, RPS17A, RPL11A, SSZ1, RPS7B, IFM1, RPL6A, YDR341C, MES1, RPL31A, MHR1, RPL11B
